# hydrocephalus, nonsyndromic, autosomal recessive 2

Organism: Homo sapiens
Source: GenCC gene-disease validity submissions

Genes (1):
- MPDZ (multiple PDZ domain crumbs cell polarity complex component): strong (autosomal recessive, Ambry Genetics); moderate (autosomal recessive, Genomics England PanelApp); strong (autosomal recessive, Labcorp Genetics (formerly Invitae)) PMID:23240096 PMID:27391121; moderate (autosomal recessive, Laboratory for Molecular Medicine); 2 more

Identifier: MONDO:0014085
